Term: right ventricle (part 2 of 2)
Species: Rattus norvegicus
Database: TISSUES (Jensen lab), experiments channel; confidence from 1 to 5
Description: The lower right chamber of the heart that receives deoxygenated blood from the right atrium and pumps it under low pressure into the lungs via the pulmonary artery.
Identifier: BTO:0001630
Parent terms: part of heart ventricle
Aspect: BrendaTissueOBO

Genes annotated directly: confidence 1, Cardiac proteome, continued:
Ndufaf8, Ndufb2, Ndufb6, Ndufb8, Ndufc1, Ndufv3, Ndufv3-ps1, Necap1, Necap2, Nectin2, Nedd1, Nedd4, Nedd4l, Nedd8, Nefh, Nefl, Nefm, Nek7, Nek9, Nelfa, Nelfb, Nemf, Nenf, Neo1, Nes,
Neu1, Neu3, Neurl2, Nexn, Nf1, Nfatc2ip, Nfia, Nfib, Nfic, Nfix, Nfkb1, Nfkb2, Nfkbia, Nfkbib, Nfs1, Nfu1, Nfyb, Nfyc, Ngly1, Ngp, Nherf1, Nherf2, Nhlrc1, Nhlrc2, Nhlrc3,
Nhp2, Nhsl1, Niban1, Niban2, Nid2, Nif3l1, Nin, Nipbl, Nipsnap1, Nipsnap3b, Nisch, Nit1, Nkap, Nkiras2, Nkx2-5, Nle1, Nln, Nlrx1, Nmd3, Nme1, Nme3, Nme4, Nme6, Nme7, Nmi,
Nmnat1, Nmnat3, Nmral1, Nmrk2, Nmt1, Nob1, Nod1, Nol3, Nol7, Nol9, Nolc1, Nomo1, Nono, Nop10, Nop16, Nop2, Nop56, Nop58, Nos1ap, Nos3, Nosip, Nova2, Noxred1, Np4, Npc1,
Npc2, Npepl1, Npl, Nploc4, Npm1, Npm3, Nppa, Nppb, Nppc, Npr2, Npr3, Nptn, Npy, Nqo1, Nqo2, Nr2c2, Nr2f2, Nr2f6, Nr3c1, Nr3c1-2, Nrap, Nras, Nrbp1, Nrbp2, Nrdc,
Nrf1, Nrgn, Nrip2, Nrp1, Nrp2, Nsdhl, Nsf, Nsfl1c, Nsmaf, Nsun2, Nsun4, Nt5c, Nt5c1a, Nt5c2, Nt5c3a, Nt5c3b, Nt5dc3, Nt5e, Nt5m, Ntaq1, Ntmt1, Ntn1, Ntn4, Ntpcr, Ntsr1,
Nub1, Nubp1, Nubp2, Nubpl, Nucb1, Nucb2, Nucks1, Nucleolin, Nudcd1, Nudcd2, Nudcd3, Nudt1, Nudt10-2, Nudt12, Nudt13, Nudt14, Nudt15, Nudt16, Nudt18, Nudt19, Nudt2, Nudt21, Nudt3, Nudt4, Nudt5,
Nudt7, Nudt8, Nudt9, Nufip2, Numa1, Numb, Numbl, Nup107, Nup133, Nup153, Nup155, Nup160, Nup188, Nup205, Nup210, Nup214, Nup35, Nup37, Nup43, Nup50, Nup54, Nup58, Nup62, Nup85, Nup88,
Nup93, Nup98, Nutf2, Nxf1, Nxn, Oard1, Oas1a, Obsl1, Ociad1, Ociad2, Ocrl, Odr4, Oga, Ogdhl, Ogfod2, Ogfod3, Ogfr, Ogn-2, Ogt, Olfml1, Olfml3, Olr1, Oma1, Ophn1, Oplah,
Optn, Or13p9, Or14j5, Or2r3, Or52s1, Orai1, Orm1, Ormdl2, Os9, Osbp, Osbp2, Osbpl11, Osbpl1a, Osbpl2, Osbpl3, Osbpl5, Osbpl6, Osbpl8, Osbpl9, Osgep, Osgepl1, Ostf1, Otub1, Otub2, Otud4,
Otud6b, Otud7b, Otulin, Oxa1l, Oxld1, Oxnad1, Oxr1, Oxsm, Oxsr1, P2rx5, P3h1, P3h3, P4ha1, P4ha2, P4htm, Pa2g4, Pabir1, Pabir2, Pabpc1, Pabpc4, Pabpn1, Pacc1, Pacs1, Pacs2, Pacsin1,
Pacsin2, Pacsin3, Paf1, Pafah1b1, Pafah1b2, Pafah1b3, Pafah2, Pag1, Pagr1, Pah, Paics, Paip1, Paip2, Pak1, Pak2, Pak4, Pald1, Palm, Palm2akap2, Palmd, Pals1, Pals2, Pam, Pam16, Pank1,
Pank2, Pank4, Papln, Papola, Papss1, Papss2, Paqr9, Pard3, Pard3b, Parl, Parm1, Parn, Parp1, Parp10, Parp11, Parp12, Parp14, Parp3, Parp9, Pars2, Parva, Parvb, Patl1, Pawr, Paxbp1,
Paxx, Pbdc1, Pbld1, Pbrm1, Pbx1, Pbx2, Pbxip1, Pcbd1, Pcbd2, Pcbp2, Pcbp3, Pcbp4, Pcdh1, Pcdh7, Pcdhgc3, Pcid2, Pcif1, Pck1, Pck2, Pcm1, Pcmtd1, Pcmtd2, Pcna, Pcnp, Pcnt,
Pcnx2, Pcolce, Pcp4l1, Pcsk1n, Pcsk6, Pctp, Pcyox1, Pcyox1l, Pcyt1a, Pcyt2, Pdap1, Pdcd10, Pdcd11, Pdcd1lg2, Pdcd2, Pdcd2l, Pdcd4, Pdcd5-2, Pdcd6, Pdcd6ip, Pdcl, Pdcl3, Pde12, Pde1a, Pde2a,
Pde3a, Pde4a, Pde4b, Pde4d, Pde4dip, Pde5a, Pde6d, Pde7b, Pdf, Pdgfra, Pdha1, Pdia4, Pdia5, Pdia6, Pdk3, Pdk4, Pdlim3, Pdlim4, Pdlim7, Pdp1, Pdp2, Pdpk1, Pdpr, Pdrg1, Pds5a,
Pds5b, Pdss2, Pdxdc1, Pdxk, Pdxkl1, Pdxp, Pdzd11, Pdzd2, Pdzd8, Pdzk1, Pea15, Peak1, Pecr, Pef1, Pelo, Pelp1, Penk, Perm1, Pes1, Pet100, Pex1, Pex10, Pex11b, Pex13, Pex14,
Pex16, Pex19, Pex2, Pex26, Pex3, Pex39, Pex5, Pex5l, Pex6, Pex7, Pf4, Pfas, Pfdn1, Pfdn2, Pfdn4, Pfdn5, Pfdn6, Pfkfb2, Pfkl, Pfkp, Pgam5, Pgap1, Pgghg, Pggt1b, Pgls,
Pglyrp2, Pgm2, Pgm2l1, Pgm3, Pgp, Pgpep1, Pgrmc1, Pgrmc2, Pgs1, Phactr2, Phactr4, Phaf1, Phax, Phc2, Phf11, Phf2, Phf24, Phf5a, Phf6-2, Phgdh, Phip, Phka1, Phka2, Phkb, Phkg1,
Phldb1, Phldb2, Phospho1, Phospho2, Phpt1, Phyh, Phyhd1, Phyhip, Phykpl, Pi16, Pi4k2a, Pi4ka, Pi4kb, Pias2, Pibf1, Picalm, Pick1, Pigk, Pign, Pigo, Pigs, Pigt, Pigu, Pigw, Pigy,
Pih1d1, Pik3ap1, Pik3c2a, Pik3c2b, Pik3c3, Pik3ca, Pik3cb, Pik3ip1, Pik3r1, Pik3r4, Pikfyve, Pin1, Pin4, Pip4k2a, Pip4k2b, Pip4k2c, Pip4p1, Pip4p2, Pip5k1a, Pip5k1c, Pir, Pisd, Pithd1, Pitpna, Pitpnb,
Pitpnm1, Pitpnm2, Pja2, Pkhd1l1, Pkia, Pkig, Pklr, Pkml1, Pkn1, Pkn2, Pkn3, Pknox2, Pkp4, Pla1a, Pla2g2a, Pla2g4a, Pla2g4b, Pla2g6, Pla2g7, Plaa, Plaat3, Plac8, Plac9, Plbd1, Plbd2,
Plcb1, Plcb3, Plcb4, Plcd1, Plcd3, Plcg1, Plcg2, Plcl1, Plcl2, Plcxd3, Pld1, Pld3, Pld4, Plek, Plek2, Plekha1, Plekha2, Plekha5, Plekhb2, Plekhf1, Plekhf2, Plekhm2, Plekho2, Plgrkt, Plin1,
Plin2, Plin3, Plin5, Pln, Plod1, Plod2, Plod3, Plp2, Plpbp, Plpp3, Plpp6, Plpp7, Plrg1, Pls1, Pls3, Plscr1, Plscr3, Plscr4, Pltp, Plvap, Plxdc1, Plxdc2, Plxna1, Plxna4, Plxnb1,
Plxnb2, Plxnd1, Pm20d1, Pm20d2, Pml, Pmm1, Pmm2, Pmpcb, Pms1, Pnkd, Pnkp, Pnn, Pnp, Pnpla2, Pnpla4, Pnpla6, Pnpla7, Pnpla8, Pnpo, Pnpt1, Podxl, Pofut1, Pofut2, Pofut4, Poglut1,
Poglut2, Poglut3, Pogz, Polb, Pold1, Pold2, Poldip3, Pole3, Pole4, Polg, Polg2, Poll, Polr1b, Polr1c, Polr2a, Polr2b, Polr2c, Polr2d, Polr2e, Polr2g, Polr2h, Polr2i, Polr2j, Polr3a, Polr3b,
Polr3c, Polr3d, Polr3f, Polrmt, Pom121, Pomgnt2, Pomp, Pon1, Pon2, Pon3, Pop1, Pop7, Popdc2, Por, Postn, Pou2f1, Ppa1, Ppat, Ppbp, Ppcdc-2, Ppcs, Ppdpf, Ppfia1, Ppfibp1, Ppfibp2,
Ppib, Ppic, Ppid, Ppie, Ppig, Ppih, Ppil1, Ppil2, Ppil3, Ppil4, Ppip5k2, Ppl, Ppm1a, Ppm1b, Ppm1e, Ppm1f, Ppm1g, Ppm1h, Ppm1k, Ppm1l, Ppme1, Ppox, Ppp1ca, Ppp1cc, Ppp1r10,
Ppp1r11, Ppp1r12a, Ppp1r12b, Ppp1r12c, Ppp1r13b, Ppp1r13l, Ppp1r14a, Ppp1r14b, Ppp1r14c, Ppp1r18, Ppp1r1a, Ppp1r2, Ppp1r21, Ppp1r37, Ppp1r3a, Ppp1r3d, Ppp1r7, Ppp1r8, Ppp1r9b, Ppp2ca, Ppp2cb, Ppp2r1b, Ppp2r2a, Ppp2r2d, Ppp2r3a,
Ppp2r5a, Ppp2r5c, Ppp2r5d, Ppp2r5e, Ppp3ca, Ppp3cb, Ppp3cc, Ppp3r1, Ppp4c, Ppp4r1, Ppp4r2, Ppp4r3a, Ppp5c, Ppp6c, Ppp6r1, Ppp6r2, Ppp6r3, Ppt1, Ppt2, Pptc7, Ppwd1, Pqbp1, Praf2, Pramel34l, Prcc,
Prcp, Prdx4, Preb, Prelp, Prepl, Prex1, Prickle1, Prkaa1, Prkaa2, Prkab1, Prkab2, Prkacb, Prkag2, Prkar2a, Prkar2b, Prkca, Prkcd, Prkce, Prkch, Prkci, Prkcsh, Prkd1, Prkd2, Prkdc, Prkn,
Prkra, Prmt1, Prmt3, Prmt5, Prmt9, Prnp, Prob1, Proc, Procr, Prodh1, Prom1, Prorp, Prorsd1, Pros1, Prox1, Proz, Prpf18, Prpf19, Prpf3, Prpf31, Prpf38a, Prpf38b, Prpf39, Prpf4, Prpf40a,
Prpf40b, Prpf4b, Prpf6, Prpf8, Prph, Prps1, Prps1l3, Prps2, Prpsap1, Prpsap2, Prrc1, Prrc2a, Prrc2b, Prrx1, Prss1, Prss3, Prtfdc1, Prune1, Prune2, Prxl2a, Prxl2b, Psat1, Psd3, Psen1, Psip1,
Psma2, Psma3, Psma4, Psma5, Psma7, Psmb1, Psmb10, Psmb2, Psmb3, Psmb4, Psmb5, Psmb6, Psmb7, Psmb8, Psmb9, Psmc1, Psmc2, Psmc3, Psmc4, Psmc5, Psmc6, Psmd10, Psmd11, Psmd12, Psmd13,
Psmd14, Psmd3, Psmd4, Psmd5, Psmd6, Psmd7, Psmd8, Psmd9, Psme2, Psme3, Psme3ip1, Psme4, Psmf1, Psmg1, Psmg2, Psmg3, Pspc1, Psph, Pstpip1, Ptar1, Ptbp1, Ptbp2, Ptbp3, Ptcd2, Ptcd3,
Ptdss1, Ptdss2, Pten, Pter, Ptges3, Ptgfr, Ptgfrn, Ptgis, Ptgr1, Ptgr3, Ptgs1, Ptk2, Ptk2b, Ptk7, Ptmal5, Ptms, Ptn, Ptp4a2, Ptpa, Ptpmt1, Ptpn1, Ptpn11, Ptpn12, Ptpn2, Ptpn21,
Ptpn23, Ptpn3, Ptpn6, Ptpn9, Ptpra, Ptprb, Ptprc, Ptprd, Ptprg, Ptprj, Ptprk, Ptprm, Ptprs, Ptrh2, Ptrhd1, Puf60, Pum1, Pum2, Pura, Purb, Purg, Pus7, Pvr, Pwwp3b, Pxdc1,
Pxdn, Pxk, Pxmp2, Pxn, Pxylp1, Pycard, Pycr2, Pycr3, Pygl, Pym1, Pyroxd1, Pyroxd2, Q6TXE7_RAT, Q7TP34_RAT, Q7TQ77_RAT, Qars1, Qdpr, Qng1, Qprt, Qrich1, Qrsl1, Qsox1, Qtrt2, R3hcc1, R3hdm1,
R3hdm2, Rab10, Rab11fip2, Rab11fip5, Rab12, Rab13, Rab14, Rab18, Rab1a, Rab21, Rab22a, Rab23, Rab27a, Rab27b, Rab28, Rab29, Rab2a, Rab2b, Rab31, Rab32, Rab33b, Rab34, Rab35, Rab3a, Rab3b,
Rab3c, Rab3d, Rab3gap1, Rab3gap2, Rab3il1, Rab3ip, Rab43, Rab4a, Rab4b, Rab5b, Rab5c, Rab5if, Rab6a, Rab7a, Rab8a, Rab8b, Rab9a, Rabac1, Rabep1, Rabep2, Rabgap1, Rabgap1l, Rabgef1, Rabggta, Rabggtb,
Rabif, Rabl3, Rabl6, Rac1, Rac2, Rad21, Rad23a, Rad23b, Rad50, Rad52, Rad54l2, Rae1, Raf1, Rai14, Rala, Ralb, Ralbp1, Ralgapa1, Ralgapa2, Ralgapb, Ralgps2, Raly, Ramac, Ran, Ranbp1,
Ranbp10, Ranbp2, Ranbp3, Ranbp6, Ranbp9, Rangap1, Rangrf, Rap1a, Rap1b, Rap1gap, Rap1gap2, Rap1gds1, Rap2b, Rap2c, Rapgef1, Rapgef2, Raph1, Rarres2, Rars1, Rars2, Rasa1, Rasa3, Rasal2, Rasd1, Rasgrp2,
Rasip1, Rassf3, Raver1, Rb1cc1, Rbbp4, Rbbp5, Rbbp6, Rbbp7, Rbbp9, Rbck1, Rbfa, Rbfox2, Rbks, Rbl2, Rbm10, Rbm12, Rbm14, Rbm15, Rbm17, Rbm20, Rbm22, Rbm25l1, Rbm26, Rbm27, Rbm3,
Rbm33, Rbm38, Rbm39, Rbm4, Rbm42, Rbm45, Rbm5, Rbm6, Rbm8a, Rbms1, Rbms2, Rbmx, Rbmxl1, Rbp1, Rbp4, Rbp7, Rbpj, Rbpms, Rbpms2, Rbsn, Rbx1, Rcan1, Rcbtb2, Rcc1, Rcc1l,
Rcc2, rCG_21066, rCG_34378, rCG_42402, Rchy1, Rcn1, Rcn2, Rcn3, Rcor1, Rcsd1, Rdh10, Rdh11, Rdh13, Rdh14, Rdx, Reck, Recql, Reep1, Reep3, Reep6, Reg3g, Rel, Rela, Relch, Rell1,
Rem1, Renbp, Reps2, Rer1, Rere, Retreg1, Retreg3, Retsat, Rexo2, Rfc1, Rfc2, Rfc4, Rfesd, Rfk, Rftn1, Rftn2, Rfx1, Rgcc, Rgl2, Rgma, Rgn, Rgp1, Rgs10, Rgs18, Rgs6,
Rhag, Rhbdf1, Rheb, Rhoa, Rhob, Rhoc, Rhod, Rhog, Rhoj, Rhoq, Rhot1, Rhot2, Ric8a, Rictor, Rida, Rig1, Rilp, Rilpl1, Rilpl2, Rimbp2, Rimoc1, Rims1, Rin3, Ring1, Rint1,
Riox2, Ripk1, Ripk2, Ripor1, Ripor2, Rit1, Rlig1, Rmc1, Rmdn2, Rmdn3, Rmnd1, Rmnd5a, Rnase4, Rnaseh2a, Rnasel, Rnd3, Rnf113a1, Rnf114, Rnf123, Rnf126, Rnf14, Rnf146, Rnf170, Rnf181, Rnf2,
Rnf20, Rnf207, Rnf213, Rnf214, Rnf25, Rnf31, Rnf40, Rnf5, Rnf7, Rnf8, Rnls, Rnmt, Rnpep, Rnpepl1, Rnps1, Ro60, Rock1, Rock2, Rogdi, Romo1, Rp2, Rpa1, Rpa2, Rpa3, Rpap1,
Rpap3, Rpe, Rpia, Rpl10, Rpl10a, Rpl11, Rpl13, Rpl13a, Rpl14, Rpl15, Rpl17-2, Rpl18a, Rpl19, Rpl22, Rpl23, Rpl23a-ps20, Rpl24, Rpl26, Rpl27, Rpl27al3, Rpl28, Rpl3, Rpl30, Rpl34, Rpl35,
Rpl36, Rpl36a, Rpl37a-ps1, Rpl38-ps2, Rpl39, Rpl5, Rpl7l1, Rpl9-ps31, Rplp1, Rpn1, Rpn2, Rpp25l, Rpp30, Rpp38, Rpp40, Rprd1a, Rprd1b, Rps10, Rps11, Rps12l1, Rps13, Rps14, Rps15, Rps15a, Rps16,
Rps17l3, Rps18l1, Rps20-ps11, Rps23, Rps24l7, Rps25, Rps27l, Rps27l3, Rps28, Rps29-ps15, Rps4x-2, Rps5, Rps6, Rps6ka1, Rps6ka3, Rps6ka4, Rps6ka5, Rps6kb1, Rps6kb2, Rptn, Rptor, Rpusd3, Rpusd4, Rrad, Rraga,
Rragc, Rragd, Rras, Rras2, Rrbp1, Rrm1, Rrm2b, Rrn3, Rrp12, Rsl1d1, Rsrc2, Rsu1, RT1-A2, RT1-Ba, RT1-Bb, RT1-CE10, RT1-CE16, RT1-Da, Rtca, Rtcb, Rtf1, Rtf2, Rtn1, Rtn2, Rtn3,
Rtn4, Rtraf, Rufy1, Rufy2, Rufy3, Rusf1, Ruvbl1, Ruvbl2, Rwdd1, Rwdd4, Rxra, Rxrb, Rxrg, Ryr1, Ryr3, S100a10, S100a11, S100a13, S100a16, S100a4, S100a6, S100a8, S100a9, S100b, S1pr2,
Saal1, Sacm1l, Sacs, Sae1, Safb, Samd10, Samd4a, Samhd1, Sap130, Sap18-ps1, Sap30bp, Sar1b, Saraf, Sardh, Sarm1, Sarnp, Sars1, Sars2, Sart1, Sart3, Sash1, Sat2, Sbds, Sbf1, Sbf2,
Sbk2, Scaf1, Scaf11, Scaf4, Scaf8, Scai, Scamp1, Scamp2, Scamp4, Scarb2, Scarf1, Sccpdh, Scfd1, Scfd2, Scgb1a1, Schip1, Sclt1, Scly, Scn2a, Scn4b, Scn5a, Scn7a, Scn9a, Sco1, Scoc,
Scp2, Scpep1, Scrib, Scrn1, Scrn2, Scrn3, Scyl1, Scyl2, Scyl3, Sdc2, Sdc3, Sdcbp, Sde2, Sdf2, Sdf2l1, Sdf4, Sdhaf2, Sdhaf3, Sdhaf4, Sdhc, Sdhd, Sdr39u1, Sec11a, Sec11c, Sec13,
Sec14l2, Sec16a, Sec22a, Sec22b, Sec23a, Sec23b, Sec23ip, Sec24a, Sec24b, Sec24c, Sec24d, Sec31a, Sec31b, Sec61a1, Sec61a2, Sec61b, Sec61g, Sec62, Sec63, Sel1l, Selenok, Selenon, Selenos, Selenot, Selenow-2,
Selp, Sema3c, Sema4b, Sema4d, Sema7a, Senp3, Senp8, Sephs1, Sepsecs, Septin1, Septin10, Septin11, Septin2, Septin3, Septin4, Septin5, Septin6, Septin7, Septin8, Septin9, Serac1, Serbp1, Serf2, Sergef, Serhl2,
Serinc1, Serpina10, Serpina3a, Serpina3m, Serpina4, Serpina6, Serpinb10, Serpinb1a, Serpinb2, Serpinb6a, Serpinb6b, Serpinb8, Serpinb9, Serpind1, Serpine2, Serpinf1, Serpinf2, Serping1, Serpinh1, Sesn1, Sestd1, Setd3, Setd6, Setd7, Setdb1,
Setx, Sf1, Sf3a1, Sf3a2, Sf3a3, Sf3b1, Sf3b2, Sf3b3, Sf3b4, Sf3b5, Sf3b6, Sfnl1, Sfpq, Sfr1, Sfrp1, Sfswap, Sfxn1, Sfxn3, Sfxn4, Sfxn5, Sgcb, Sgcd, Sgce, Sgcg, Sgpl1,
Sgpp1, Sgsh, Sgta, Sh2b1, Sh2d3c, Sh3bgr, Sh3bgrl, Sh3bgrl3, Sh3bp1, Sh3bp4, Sh3bp5, Sh3d19, Sh3gl1, Sh3gl2, Sh3glb1, Sh3glb2, Sh3kbp1, Sh3pxd2a, Shank3, Sharpin, Shc1, She, Shisa4, Shmt1, Shmt2,
Shoc2, Shpk, Shroom3, Shroom4, Shtn1, Siae, Sidt2, Sik3, Sike1, Sil1, Sin3a, Sipa1, Siral1, Sirpa, Sirt1, Sirt2, Sirt3, Sirt4, Sirt5, Skap2, Skic2, Skic3, Skic8, Skp1, Slain2,
Slc11a2, Slc12a1, Slc12a2, Slc12a4, Slc12a7, Slc15a2, Slc15a4, Slc16a1, Slc16a10, Slc1a3, Slc1a4, Slc20a2, Slc22a18, Slc22a2, Slc22a23, Slc22a3, Slc25a1, Slc25a10, Slc25a15, Slc25a19, Slc25a21, Slc25a22, Slc25a23, Slc25a24, Slc25a25,
Slc25a26, Slc25a27, Slc25a29, Slc25a30, Slc25a31, Slc25a32, Slc25a34, Slc25a35, Slc25a36, Slc25a40, Slc25a42, Slc25a45, Slc25a46, Slc25a51, Slc27a1, Slc27a4, Slc28a2, Slc29a2-2, Slc2a1, Slc2a13, Slc2a3, Slc2a4, Slc2a8, Slc30a1, Slc30a5,
Slc30a9, Slc33a1, Slc35a3, Slc35f5, Slc37a1, Slc37a4, Slc38a1, Slc38a10, Slc38a2, Slc38a3, Slc39a10, Slc39a13, Slc39a14, Slc39a7, Slc3a1, Slc3a2, Slc41a3, Slc43a1, Slc43a3, Slc44a1, Slc44a2, Slc45a4, Slc4a1ap, Slc4a2, Slc4a3,
Slc4a4, Slc4a7, Slc5a2, Slc5a7, Slc6a2, Slc6a6, Slc7a13, Slc7a14, Slc7a5, Slc7a6os, Slc8a1, Slc9a1, Slc9a6, Slc9a8, Slc9a9, Slco3a1, Slfn5, Slirp, Slit3, Slk, Slmap, Sltm, Smad1, Smad2, Smad4,
Smap1, Smap2, Smarca2, Smarca4, Smarca5, Smarcb1, Smarcc1, Smarcc2, Smarcd1, Smarcd2, Smarcd3, Smarce1, Smc1a, Smc2, Smc3, Smc4, Smchd1, Smcr8, Smdt1, Smg5, Smg7, Smg8, Smim1, Smim12, Smim13,
Smim26, Smim5, Smim8, Smndc1, Smoc1, Smok2a, Smpd1, Smpd2, Smpd4, Smpdl3a, Smpdl3b, Sms, Smtn, Smu1, Smug1, Smyd2, Smyd4, Smyd5, Snap23, Snap25, Snap29, Snap91, Snapin, Snca, Sncb,
Sncg, Snd1, Snf8, Snrk, Snrnp200, Snrnp40, Snrnp70, Snrpa, Snrpa1, Snrpb2, Snrpc, Snrpd1, Snrpd2, Snrpd3, Snrpe, Snrpf, Snrpgl1, Snrpn, Snta1, Sntb2, Snu13-ps5, Snupn, Snw1, Snx1, Snx12,
Snx13, Snx15, Snx17, Snx18, Snx2, Snx21, Snx27, Snx30, Snx33, Snx4, Snx5, Snx6, Snx7, Snx8, Snx9, Socs2, Sod3, Son, Sorbs2, Sorbs3, Sord, Sort1, Sos1, Sp1, Sp100,
Sp110, Sp3, Sp9, Spacdr, Spag17, Spag7, Spag9, Sparc, Sparcl1, Spart, Spast, Spata45, Spats2, Spats2l, Spcs1, Spcs2, Spcs3, Specc1, Specc1l, Spg7, Sphk2, Sphkap, Spin1, Spink8, Spn,
Spns1, Spock2, Spon1, Spp2, Spr, Spry2, Spryd4, Spryd7, Sptbn2, Sptbn4, Sptlc1, Sptlc2, Sqor, Sqstm1, Sra1, Src, Srek1, Srf, Srgap2, Srgn, Sri, Srm, Srms, Srp14, Srp19,
Srp54a, Srp68, Srp72, Srp9, Srpk1, Srpk2, Srpk3, Srpra, Srrm1, Srrm2, Srrt, Srsf1, Srsf10, Srsf11, Srsf2, Srsf3, Srsf4, Srsf5, Srsf6, Srsf7, Srsf9, Ss18, Ss18l1, Ssb, Ssbp1,
Ssbp2, Ssc5d, Ssh1, Ssna1, Sspn, Ssr1, Ssr3, Ssr4, Ssrp1, Ssu72, St13, St3gal5, St3gal6, St7, Stab1, Stag1, Stag2, Stam, Stam2, Stambp, Stambpl1, Stard10, Stard13, Stard3, Stard5,
Stard7, Stard8, Stard9, Stat1, Stat2, Stat3, Stat5a, Stat5b, Stat6, Stau1, Stau2, Stbd1, Steap3, Steap4, Stim1, Stim2, Stk10, Stk11, Stk16, Stk24, Stk25, Stk26, Stk3, Stk38, Stk38l,
Stk39, Stk4, Stmn1, Stn1, Stom, Stoml1, Stoml2, Ston1, Strada, Strap, Strbp, Strip1, Strip2, Strn, Strn3, Strn4, Sts, Stt3b, Stub1, Stx12, Stx16, Stx17, Stx18, Stx2, Stx4,
Stx5, Stx6, Stx7, Stx8, Stxbp1, Stxbp2, Stxbp3, Stxbp5, Stxbp6, Styxl2, Sub1, Sufu, Sugp1, Sugp2, Sugt1, Sulf2, Sult1a1, Sult1c2, Sult1c2al1, Sumf1, Sumf2, Sumo1, Sumo2, Sumo3, Sun1,
Sun2, Suox, Supt4h1, Supt5h, Supt6h, Supv3l1, Surf2, Surf4, Susd2, Sv2c, Svil, Svip, Swap70, Swi5, Syap1, Sycp2, Syf2, Syk, Sympk, Syn1, Syn2, Sync, Syncrip, Syne3, Syngr1,
Syngr2, Syngr3, Synj1, Synj2, Synj2bp, Synm, Synpo, Synpo2, Synpo2l, Synrg, Syp, Sypl1, Syt1, Sytl4, Syvn1, Szrd1, Tab1, Tab2, Tacc1, Tacc2, Taco1, Taf10, Taf15, Taf6, Taf7,
Taf9b, Tafazzin, Tagln3, Taldo1, Tamm41, Tanc1, Tanc2, Tango2, Taok1, Taok2, Taok3, Tap1, Tap2, Tapbp, Tapbpl, Tapt1, Tarbp2, Tardbp, Tars1, Tars2, Tars3, Tatdn1, Tatdn3, Tax1bp1, Tax1bp3,
Tbc1d10b, Tbc1d13, Tbc1d15, Tbc1d17, Tbc1d20, Tbc1d22a, Tbc1d23, Tbc1d24, Tbc1d2b, Tbc1d4, Tbc1d5, Tbc1d7, Tbc1d8, Tbc1d8b, Tbc1d9b, Tbca, Tbcb, Tbcc, Tbcd, Tbce, Tbcel, Tbck, Tbk1, Tbl1x, Tbl1xr1,
Tbl2, Tbpl1, Tbrg4, Tbx20, Tbx5, Tbxas1, Tcaim, Tcea1, Tcea3, Tceal5, Tcerg1, Tcf25, Tcf4, Tcirg1, Tcn2, Tcof1, Tcp11l1, Tcp11l2, Tctn2, Tdrd3, Tdrd7, Tdrkh, Tead1, Tec, Tecpr1,
Tecr, Tecrl, Tefm, Tek, Ten1, Tenm4, Tep1, Terf2, Terf2ip, Tes, Tesc, Tex10, Tex2, Tex264, Tfam, Tfb1m, Tfb2m, Tfcp2, Tfeb, Tfg, Tfrc, Tgfb1, Tgfb1i1, Tgfbi, Tgfbr2,
Tgfbr3, Tgfbrap1, Tgm1, Tgm2, Tgoln2, Th, Tha1, Thada, Thap4, Thbd, Thbs1, Thbs3, Thbs4, Them4, Them6, Them7, Thg1l, Thnsl1, Thnsl2, Thoc1, Thoc2, Thoc3, Thoc5, Thoc6, Thoc7,
Thop1, Thrap3, Thtpa, Thumpd1, Thumpd3, Thy1, Tia1, Tial1, Tigar, Timcc, Timm10, Timm10b, Timm17a, Timm17b, Timm21, Timm22, Timm23, Timm29, Timm50, Timm8a1, Timm8a2, Timm8b, Timm9, Timmdc1, Timp2,
Timp3, Tinagl1, Tiprl, Tjap1, Tjp1, Tjp2, Tk2, Tkfc, Tkt, Tle3, Tle5, Tlk2, Tll1, Tlr3, Tlr9, Tm2d2, Tm9sf1, Tm9sf2, Tm9sf3, Tm9sf4, Tma7, Tmbim6, Tmcc1, Tmcc2, Tmcc3,
Tmco1, Tmco4, Tmed1, Tmed10, Tmed2, Tmed3, Tmed4, Tmed5, Tmed7, Tmed8, Tmed9, Tmem106b, Tmem109, Tmem11, Tmem115, Tmem120a, Tmem126a, Tmem126b, Tmem134, Tmem139, Tmem141, Tmem143, Tmem14c, Tmem160, Tmem161a,
Tmem161b, Tmem175, Tmem177, Tmem182, Tmem186, Tmem192, Tmem201, Tmem205, Tmem214, Tmem223, Tmem234, Tmem242, Tmem245, Tmem256, Tmem258b, Tmem259, Tmem263, Tmem33, Tmem38a, Tmem38b, Tmem41a, Tmem41b, Tmem42, Tmem43, Tmem50b,
Tmem59, Tmem63b, Tmem65, Tmem70, Tmem87a, Tmem87b, Tmem88, Tmem9b, Tmf1, Tmlhe, Tmod1, Tmod3, Tmpo, Tmsb10-ps6, Tmsb15b2, Tmt1a, Tmtc3, Tmub1, Tmx1, Tmx2, Tmx3, Tmx4, Tnfaip8, Tnik, Tnip1,
Tnni3k, Tnpo1, Tnpo2, Tnpo3, Tnrc6b, Tnrc6c, Tns2, Tns3, Tollip, Tom1, Tom1l1, Tom1l2, Tomm20, Tomm22, Tomm34, Tomm40, Tomm40l, Tomm5, Tomm6, Tomm7, Tomm70, Top1mt, Top2a, Top3a, Top3b,
Tor1a, Tor1aip1, Tor1aip2, Tor1b, Tor3a, Tox4, Tp53bp1, Tp53i11, Tp53i3, Tp53rkb, Tpbg, Tpcn1, Tpd52, Tpd52l1, Tpd52l2, Tpk1, Tpm2, Tpm3, Tpm4, Tpmt, Tpp1, Tppp, Tppp3, Tpr, Tprg1l,
Tprkb-2, Tpsab1, Tra2a, Tra2b, Trabd, Tradd, Traf2, Traf5, Traf6, Trafd1, Trak1, Trak2, Trappc1, Trappc10, Trappc11, Trappc12, Trappc13, Trappc2, Trappc2b, Trappc2l, Trappc3, Trappc4, Trappc5, Trappc6a, Trappc6b,
Trappc8, Trappc9, Trdn, Treml1, Trex1, Triap1, Trim16, Trim21, Trim23, Trim25, Trim28, Trim3, Trim32, Trim33, Trim35, Trim47, Trim5, Trim54, Trim55, Trim63, Trim65, Trim7, Trio, Triobp, Trip10,
Trip11, Trip12, Trip4, Trip6, Trit1, Trmt1, Trmt10c, Trmt11, Trmt112, Trmt1l, Trmt2a, Trmt61a, Trmu, Trnau1ap, Trnt1, Trpc4ap, Trub2, Tsc1, Tsc2, Tsc22d1, Tsc22d2, Tsc22d3, Tsen15, Tsen34, Tsfm,
Tsg101, Tslig2, Tsn, Tsnax, Tspan13, Tspan14, Tspan18, Tspan2, Tspan31, Tspan6, Tspan8, Tspan9, Tsr2, Tssc4, Tstd3, Ttc1, Ttc17, Ttc19, Ttc27, Ttc33, Ttc36, Ttc38, Ttc39b, Ttc39c, Ttc4,
Ttc5, Ttc7b, Ttc9, Tti2, Ttl, Ttll12, Ttr, Tuba1c, Tuba8, Tubal3, Tubb1, Tubb2a, Tubb2b, Tubb3, Tubb4a, Tubb6, Tubg1, Tubgcp2, Tubgcp3, Tubgcp4, Tubgcp5, Tubgcp6, Tulp3, Tusc3, Tut1,
Tut4, Tut7, Tvp23b, Twf1, Twf2, Twnk, Twsg1, Txlna, Txlnb, Txlng, Txn2, Txndc12, Txndc15, Txndc17, Txndc5, Txndc9, Txnip, Txnl1, Txnl4a, Txnrd1, Tyk2, Tyw1, U2af1, U2af2, U2surp,
Uaca, Uap1, Uap1l1, Uba2, Uba3, Uba5, Uba52, Uba6, Uba7, Ubac1, Ubac2, Ubap1, Ubap2, Ubap2l, Ubash3b, Ube2a, Ube2b, Ube2d1, Ube2d3, Ube2e3, Ube2f, Ube2g1, Ube2g2, Ube2h, Ube2i,
Ube2j1, Ube2j2, Ube2k, Ube2l3, Ube2m, Ube2n, Ube2o, Ube2q1, Ube2r2, Ube2v1, Ube2v2, Ube2z, Ube3a, Ube3b, Ube3c, Ube4a, Ube4b, Ubfd1, Ubl3, Ubl4a, Ubl5, Ubl7, Ublcp1, Ubp1, Ubqln1,
Ubqln2, Ubqln4, Ubr1, Ubr2, Ubr3, Ubr4, Ubr5, Ubr7, Ubtd1, Ubtf, Ubxn1, Ubxn2a, Ubxn4, Ubxn6, Ubxn7, Uchl1, Uchl3-ps1, Uchl5, Uck1, Uckl1, Ucp3, Uevld, Ufc1, Ufd1, Ufl1,
Ufm1, Ufsp1, Ufsp2, Ugdh, Uggt1, Ugt1a1, Uimc1, Ulk1, Ulk3, Umps, Unc119, Unc13d, Unc45a, Unk, Upb1, Upf1, Upf2, Upf3b, Upk1b, Upk3b, Upp1, Uprt, Uqcc1, Uqcc2, Uqcc3,
Uqcc4, Uqcc6, Uqcr11, Urgcp, Urm1, Urod, Uros, Use1, Usf2, Ushbp1, Uso1, Usp10, Usp11, Usp13, Usp14, Usp15, Usp16, Usp19, Usp2, Usp24, Usp25, Usp28, Usp37, Usp38, Usp39,
Usp4, Usp40, Usp46, Usp47, Usp48, Usp5, Usp7, Usp8, Usp9x, Utp4, Utrn, Uvrag, Vac14, Vamp1, Vamp2, Vamp3, Vamp4, Vamp5, Vamp7, Vamp8, Vapa, Vapb, Vars1, Vars2, Vasn,
Vasp, Vat1, Vat1l, Vav2, Vbp1, Vcam1, Vcan, Vcf1, Vcpip1, Vezt, Vhl, Vil1, Vill, Vipas39, Virma, Vkorc1l1, Vldlr, Vma22, Vmp1, Vnn1, Vnn3, Vom1r38, Vps11, Vps13a, Vps13c,
Vps13d, Vps16, Vps18, Vps25, Vps26a, Vps26b, Vps26c, Vps28, Vps29, Vps33a, Vps33b, Vps35l, Vps36, Vps37a, Vps37b, Vps37c, Vps39, Vps41, Vps45, Vps4a, Vps4b, Vps50, Vps51, Vps52, Vps53,
Vps54, Vps8, Vrk1, Vsig10, Vsnl1, Vta1, Vti1a, Vti1b, Vtn, Vwa1, Vwa5a-2, Vwa5al1, Vwa7, Vwf, Wac, Wapl, Wars1, Wars2, Was, Wasf2, Washc1, Washc2c, Washc3, Washc4, Washc5,
Wasl, Wbp11-2, Wbp2, Wbp4, Wdfy1, Wdfy2, Wdfy3, Wdr11, Wdr12, Wdr13, Wdr18, Wdr20, Wdr24, Wdr26, Wdr3, Wdr33, Wdr37, Wdr41, Wdr43, Wdr44, Wdr45, Wdr45b, Wdr47, Wdr48, Wdr5,
Wdr59, Wdr6, Wdr7, Wdr77, Wdr81, Wdr82, Wdr91, Wdsub1, Wdtc1, Wfdc1, Wfs1, Wipf1, Wipf3, Wipi1, Wipi2, Wiz, Wls, Wnk1, Wnk2, Wrnip1, Wtap, Wwc3, Wwox, Xab2, Xaf1,
Xdh, Xiap, Xirp1, Xirp2, Xpnpep1, Xpnpep2, Xpnpep3, Xpo1, Xpo4, Xpo5, Xpo7, Xpot, Xpr1, Xrcc1, Xrcc4, Xrcc5, Xrcc6, Xrn1, Xrn2, Xxylt1, Xylb, Yaf2, Yap1, Yars1, Yars2,
Ybey, Ybx2, Ybx3, Yeats4, Yes1, Yif1a, Yif1b, Yipf2, Yipf3, Yipf4, Yipf5, Yipf6, Ykt6, Ylpm1, Yme1l1, Yod1, Ypel5, Yrdc, Ythdc1, Ythdc2, Ythdf1, Ythdf2, Ythdf3, Ywhab, Yy1,
Zbtb1, Zbtb20, Zbtb45, Zbtb7a, Zbtb8os, Zc2hc1a, Zc3h11a, Zc3h13, Zc3h14, Zc3h15, Zc3h18, Zc3h4, Zc3h7b, Zc3hav1, Zc3hc1, Zcchc8, Zdhhc13, Zdhhc3, Zdhhc5, Zeb1, Zeb2, Zer1, Zfand1, Zfand2b, Zfand3,
Zfand5, Zfand6, Zfp143, Zfp207, Zfp24, Zfp292, Zfp330, Zfp37-ps1, Zfp384, Zfp39, Zfp422, Zfp428, Zfp511, Zfp512, Zfp598, Zfp629, Zfp638, Zfp787, Zfp830, Zfp91, Zfpl1, Zfr, Zftraf1, Zfyve1, Zfyve16,
Zfyve19, Zfyve21, Zfyve9, Zhx2, Zhx3, Zmat2, Zmiz1, Zmpste24, Zmym2, Zmym3, Zmynd8, Znf768, Znfx1, Zng1a, Znrd2, Znrf1, Znrf2, Zpr1, Zranb2, Zscan21, Zswim8, Zw10, Zwint, Zyg11a, Zyg11b,
Zyx, Zzef1

Genes annotated directly: confidence 3, Cardiac proteome (102):
Eef2 Pgam2 Gatd3a Prdx1 Pygb ENSRNOP00000048883 Hbb-bs Vdac2 Ehd2 Atp5pf Lrpprc Glud1 Pebp1 Eci1 Idh3b Dync1h1 Trim72 Pccb Flnc Ldb3 Cpt1b Fabp4 Suclg2 Atp5me Atp5mg
Cox4i1 Hsdl2 Ndufs2 Hspe1 Acss1 Hsd17b10 Phb1 Immt Echs1 Ndufv2 Coq8a Atp1a2 Myl2 Vcp Decr1 Ywhae Nipsnap2 Slc25a12 Pfkm Serpina3l Idh3a Tln1 Uqcrfs1 Crat Ivd
Cavin1 Cltc Anxa5 Tpm1 Acadm Sdhb Myl10 Sptbn1 Gpi Cpt2 Actn2 Serpina1 Slc25a5 Casq2 Hspa5 Crip2 Dlst Atp1a1 Acsf2 Ech1 Naca Prdx6 Cox6c Pzp2 Pcca
Aldh2 Ndufv1 Cox5a Ahsg Park7 Prdx5 Nme2 Sod1 Atp5pd Tuba4a Sptan1 Phb2 Coxfa4 Cox5b Acot2 Prdx2 Suclg1 Vdac1 Ndufa9 Akr1b1 Cox6b1 Prdx3 Ndufs3 Ckb Ndufa6
Pgm1 mt-Co2

Genes annotated directly: confidence 2, Cardiac proteome (347):
Pfn1, Speg, Ehd1, Cyc1, Ndufb7, Cct5, Gdi1, Bckdha, Rpl7a, Ca2, Ndufa12, Rps27a, Lgals1, Ndufb11, Aldh5a1, Wdr1, Pdk2, Eci2, Pmpca, Hprt1, Calr, Ddah1, Aldh1a1, Cct7, Coq5,
Pdhx, Gpd1, Myh3, Dmd, Rpl6, S100a1, Ndufab1, Hsp90b1, Rplp2l2, Atp5f1d, Slc25a20, LOC100910370, Opa1, Mccc1, Hibadh, Adsl, Ndufb3, Slc25a11, Actn4, Hnrnpu, Canx, Acad8, Anxa3, Tpp2, Aldh9a1,
Eef1a1, Fgb, Reep5, Pdia3, Dnm1l, Ywhag, Oat, Ak1, Ak2, Fam162a, Fgg, Rps3, Ppp1cb, Arhgdia, Tagln, Cd36, Glo1, Itih4, Fetub, Psma6, Hibch, Stip1, Gpx1, Anxa1, Idh3g,
Acsf3, Hspb2, Gys1, Cavin4, Tln2, Eef1g, Cbr1l2, Rps3a, Eif4a2, Hnrnpa2b1, Kif5b, Vdac3, Hsd17b4, Ctnna1, Des, Hspb6, Trap1, Smyd1, Macrod1, Gstp1, Tpt1, Hint1, Pc, Eef1d, Rmdn1,
Spta1, Cct3, Gfm1, Pgam1, Gstk1, Anxa11, Lamb2, Calm1, Aprt, Csrp3, Ephx2, Psmd2, Coq6, Cdh2, Sod2, Fhl2, Akr1c8, Mtch2, Hint2, Tnnc1, Cct8, Ywhah, Ugp2, Cisd1, Smpx,
Sgca, Hk1, Sntb1, Ndufa7, Rpl18, Cct6a, Cyb5r3, Aifm1, Coq9, Hba-a1, Psma1, Gmpr, Pgm5, Eprs1, Uqcrq, Hist2h4a-5, Timm44, Atp1b1, Mylk3, H1f4, Rtn4ip1, Tcp1, LOC679739-2, Tnni3, Serpina3c,
Hspa4, Gc, Bckdhb, Ndufc2, Lamb1, Ppif, Prkaca, Hnrnpk, Ndufs4, Iffo2, Rpl4, Cand1, Tnnt2, Rnh1, Gda, Mmut, Eif5a, Hrg, Obscn, Txnrd2, Mpc2, Nampt, Flna, Cav1, Apoe,
Pdlim1, Dglucy, Nebl, Dnpep, Sorbs1, Idh1, Ppp2r1a, Ddt, Mlycd, Plin4, Hnrnpa3, Itgb1, Lama2, Eif3a, Msn, Actb, Ndufa2, Esd, Nid1, Gnai2, Me3, Ppa2, Ptgr2, Ilk, Chchd3,
Dysf, Pdgfrb, Dcn, Gcdh, Apool, Endog, Cmbl, Nit2, Vim, Rps8, Hspb1, Ehd4, Vps35, P4hb, Ola1, Adss1, Lmna, Bzw2, Fhl1, Dpysl2, Ptges2, Lum, M0R8M9_RAT, Ywhaz, Dsp,
Hrc, Acot13, Dstn, Pdlim5, Cap2, Lonp1, Cfl1, Atp5f1e, Ndufb10, Bphl, Hspg2, Ndufs8, Apoa4, Anxa2, Mif, Rpl7, Afg3l2, Ak3, Hsp90aa1-ps17, Mccc2, Txn1, Fermt2, Rpl3l, Sptb, Hk2,
Auh, Acad9, Ak4, Plg, Coq3, Acy1, Pcmt1, Rplp0, Rab11b, Rack1-2, Ndufa10, Ndufa13, Hp, Dbi, LOC102555453, Npepps, Dbt, Iqgap1, Ndufb4, Cct4, Fga, Clic4, Tuba1a, Timm13, Myh7,
Psmd1, Afm, ENSRNOP00000067503, Smurf1, Mpst, Tagln2, Unc45b, Slc40a1, Hao2, Uba1, Cfl2, Ndufs7, Tns1, Cdh13, Kpnb1, Lamc1, Cox7a2, Dhrs4, Atp5mf, Ndufa5, Slc4a1, Ndufs5-ps2, Lmnb1, Psme1, Bdh1,
Ddb1, Psap, Cavin2, Ndufb5, Slc25a13, Serpinc1, Plec, Tmsb4x, Gdi2, Ndufb9, Ctsd, Acad10, Bsg, Hpx, Kgd4, Aco1, Rab1b, Maoa, LOC103689947, Cp, Pdk1, Letm1, Cct2, Atic, Lap3,
C4b, Blvrb, Rpsa, Samm50, Map4, Ndrg2, Fahd2a, Cat, Tst, Prkar1a, Tubb5, Pitrm1, Ywhaq, Jup, Ndufa8, Aldh7a1, Bcat2, Apoa1, Agl, Grpel1, Uqcrh, D3Z874_RAT

Genes annotated directly: confidence 4, Cardiac proteome (48):
- Acads (acyl-CoA dehydrogenase short chain)
- Acat1 (acetyl-CoA acetyltransferase 1)
- Ahnak (AHNAK nucleoprotein)
- Aldh6a1 (aldehyde dehydrogenase 6 family, member A1)
- Anxa6 (annexin A6)
- Atp5pb (ATP synthase peripheral stalk-membrane subunit b)
- Atp5po (ATP synthase peripheral stalk subunit OSCP)
- C3 (complement C3)
- Cryab (crystallin, alpha B)
- Cs (citrate synthase)
- D4A5L9_RAT
- Dlat (dihydrolipoamide S-acetyltransferase)
- Dld (dihydrolipoamide dehydrogenase)
- Eef1a2 (eukaryotic translation elongation factor 1 alpha 2)
- Eno3 (enolase 3)
- Etfa (electron transfer flavoprotein subunit alpha)
- Etfb (electron transfer flavoprotein subunit beta)
- Etfdh (electron transfer flavoprotein dehydrogenase)
- Fh (fumarate hydratase)
- Got1 (glutamic-oxaloacetic transaminase 1)
- Hadh (hydroxyacyl-CoA dehydrogenase)
- Hbb-b1 (hemoglobin, beta adult major chain)
- Hsp90ab1 (heat shock protein 90 alpha family class B member 1)
- Hspa9 (heat shock protein family A (Hsp70) member 9)
- M0R5J4_RAT
- M0RCB1_RAT
- Mdh1 (malate dehydrogenase 1)
- Mug1 (murinoglobulin 1)
- Myom1 (myomesin 1)
- Ndufs1 (NADH:ubiquinone oxidoreductase core subunit S1)
- Oxct1 (3-oxoacid CoA transferase 1)
- Pdha1l1 (pyruvate dehydrogenase (lipoamide) alpha 1-like 1)
- Pdhb (pyruvate dehydrogenase E1 subunit beta)
- Pgk1 (phosphoglycerate kinase 1)
- Pkm (pyruvate kinase M1/2)
- Ryr2 (ryanodine receptor 2)
- Sdha (succinate dehydrogenase complex flavoprotein subunit A)
- Slc25a3 (solute carrier family 25 member 3)
- Srl (sarcalumenin)
- Sucla2 (succinate-CoA ligase ADP-forming subunit beta)
- Taf3 (TATA-box binding protein associated factor 3)
- Tpi1 (triosephosphate isomerase 1)
- Ttn (titin)
- Tubb4b (tubulin, beta 4B class IVb)
- Tufm (Tu translation elongation factor, mitochondrial)
- Uqcrc1 (ubiquinol-cytochrome c reductase core protein 1)
- Uqcrc2 (ubiquinol cytochrome c reductase core protein 2)
- Vcl (vinculin)

Genes annotated directly: confidence 5, Cardiac proteome (34):
Acaa2, Acadl, Acadvl, Aco2, Acsl1, Actc1, Alb, Aldoa, Atp2a2, Atp5f1a, Atp5f1b, Ckm, Fabp3, Gapdh, Got2, Hadha, Hadhb, Hba1, Hbbl1, Hspd1, Idh2, Ldha, Ldhb, Mb, Mdh2,
Mybpc3, Myh6, Myl3, Myom2, Nnt, Ogdh, Pygm, Slc25a4, Tf
